Gene set: GOBP_POSITIVE_REGULATION_OF_GONAD_DEVELOPMENT
Species: Homo sapiens
Database: MSigDB 2026.2.Hs, GO biological process
Description: positive regulation of gonad development
Exact source: GO:1905941

Members (8):
CITED2, DHX37, NR5A1, RETN, SOX9, SRY, WT1, ZFPM2
